# phenol-containing compound metabolic process

Organism: Aspergillus nidulans FGSC A4
Source: Gene Ontology annotations
Aspect: biological process
Evidence codes: IEA electronic annotation

The chemical reactions and pathways involving a phenol, any compound containing one or more hydroxyl groups directly attached to an aromatic carbon ring.

Genes annotated directly (3):
- ANIA_07634 (sulfatase family protein): involved in, IEA
- ANIA_08341 (sulfatase family protein): involved in, IEA
- ANIA_11149 (sulfatase family protein): involved in, IEA

Further genes annotated to more specific terms (38):
fahA, napA, stcA, orsB, rsmA, ANIA_08108, ANIA_09363, cicH, mdpF, ayg1, mdpE, ANIA_08566, ANIA_06445, aptB, aflR, ANIA_07164, mdpB, ANIA_06446, ANIA_04532, ANIA_06448, mdpG, qutB, xptA, mdpD, aptC,
mdpL, cicE, ANIA_08998, ANIA_00764, aptA, orsA, ANIA_01809, xptC, ANIA_06444, qutE, sumO, mdpK, ANIA_06443

Identifier: GO:0018958
Synonyms: carbolic acid metabolic process; carbolic acid metabolism; hydroxybenzene metabolic process; hydroxybenzene metabolism; phenol-containing compound metabolism
Parent terms: is a metabolic process
Child terms with annotated genes: melanin metabolic process (1); catechol-containing compound metabolic process (8); phenol-containing compound catabolic process (3); ferulate metabolic process (1); asperthecin metabolic process (7); phenol-containing compound biosynthetic process (28); monodictyphenone metabolic process (9)
